pH-gated chloride channel activity
Macaca mulatta, Gene Ontology annotations

A gated channel activity that enables the transmembrane transfer of a chloride ion by a channel that opens in response to a change in pH.

Identifier: GO:0061797
Parent terms: is a chloride channel activity; is a ligand-gated monoatomic anion channel activity; is a pH-gated monoatomic ion channel activity
Aspect: molecular function
Evidence codes: IBA biological aspect of ancestor; IEA electronic annotation

Genes annotated directly (2):
- AQP6 (aquaporin 6): enables, IBA
- PACC1 (proton activated chloride channel 1): enables, IEA
